# focal segmental glomerulosclerosis 2

Organism: Rattus norvegicus
Source: Rat Genome Database disease ontology annotations
Evidence codes: ISO sequence orthology; ISS sequence or structural similarity

A focal segmental glomerulosclerosis that has material basis in a mutation of the TRPC6 gene on chromosome 11q22.1.

Genes annotated directly (1):
- Trpc6 (transient receptor potential cation channel, subfamily C, member 6): ISO from CTD; ISO from OMIM; ISO from ClinVar PMID:15879175; 1 more

Identifier: DOID:0111129
Synonyms: FSGS2; TRPC6-RELATED CONDITION; TRPC6-RELATED DISORDERS
Parent terms: is a autosomal dominant disease; is a focal segmental glomerulosclerosis
